# MP_ABNORMAL_THECA_CELL_LAYER_MORPHOLOGY

Organism: Mus musculus
Source: MSigDB 2026.2.Mm, Mammalian Phenotype Ontology

any structural anomaly in the envelope of condensed connective tissue surrounding an ovarian follicle starting at the secondary follicle stage; the theca folliculi are divided into two layers, an internal vascular layer (tunica interna) and an external fibrous layer (tunica externa)

Members (5):
- Akt2 (Akt serine/threonine kinase 2)
- Esr1 (estrogen receptor 1 (alpha))
- Fads2 (fatty acid desaturase 2)
- Sgpl1 (sphingosine phosphate lyase 1)
- Wwox (WW domain-containing oxidoreductase)

Exact source: MP:0009365
